Organism: Xenopus tropicalis
Source: Alliance of Genome Resources disease annotations
Evidence codes: IEA electronic annotation

Associated genes (3):
- ihh (indian hedgehog): implicated via orthology, IEA based on Ihh (Mmu)
- gdf1 (growth differentiation factor 1): implicated via orthology, IEA based on Gdf1 (Mmu)
- gdf3 (growth differentiation factor 3): implicated via orthology, IEA based on Gdf1 (Mmu)

Disease: annular pancreas
A pancreas disease characterized by autosomal dominant inheritance of the annular pancreas (head of the pancreas forming a ring around the second portion of the duodenum) and duodenal stenosis.
Identifier: DOID:0060850
Parent terms: is a pancreas disease
